# LBD

Organism: Homo sapiens
Source: PTMsigDB
Category: disease-associated sites curated by PhosphoSitePlus

Proteins with sites that go up (3):
- ELK1 (ETS transcription factor ELK1): T417 up; PMID 20126313
- DPYSL2 (dihydropyrimidinase like 2): T514 up; PMID 27609071
- TARDBP (TAR DNA binding protein): S410 up; S409 up; PMID 26091809

Proteins with sites that go down (1):
- GSK3B (glycogen synthase kinase 3 beta): Y216 down; PMID 27609071
